Organism: Homo sapiens
Source: DGIdb

Targets (27):
- CYP2D6 (cytochrome P450 family 2 subfamily D member 6 (gene/pseudogene)): DTC
- SLC28A1 (solute carrier family 28 member 1): PharmGKB
- DTYMK (deoxythymidylate kinase): PharmGKB
- TK1 (thymidine kinase 1): PharmGKB
- ERVW-4 (endogenous retrovirus group W member 4): inhibitor; ChEMBL
- SLC22A7 (solute carrier family 22 member 7): PharmGKB
- IL10 (interleukin 10): NCI
- NME1 (NME/NM23 nucleoside diphosphate kinase 1): PharmGKB
- ABCC4 (ATP binding cassette subfamily C member 4 (PEL blood group)): PharmGKB
- CYP3A4 (cytochrome P450 family 3 subfamily A member 4): DTC
- SLC28A3 (solute carrier family 28 member 3): PharmGKB
- PRL (prolactin): NCI
- SLC22A8 (solute carrier family 22 member 8): PharmGKB
- ABCB1 (ATP binding cassette subfamily B member 1): NCI
- ENOSF1 (enolase superfamily member 1): NCI
- ABCC5 (ATP binding cassette subfamily C member 5): PharmGKB
- CYP2C19 (cytochrome P450 family 2 subfamily C member 19): DTC
- SLC22A6 (solute carrier family 22 member 6): PharmGKB
- POR (cytochrome p450 oxidoreductase): PharmGKB
- ABCG2 (ATP binding cassette subfamily G member 2 (JR blood group)): PharmGKB
- CYP1A2 (cytochrome P450 family 1 subfamily A member 2): DTC
- NME2 (NME/NM23 nucleoside diphosphate kinase 2): PharmGKB
- CYP2E1 (cytochrome P450 family 2 subfamily E member 1): PharmGKB
- TERC (telomerase RNA component): NCI
- SLC22A11 (solute carrier family 22 member 11): PharmGKB
- CYP2C9 (cytochrome P450 family 2 subfamily C member 9): DTC, PharmGKB
- CXCL10 (C-X-C motif chemokine ligand 10): NCI

Compound: ZIDOVUDINE
